DrugBank Drug Targets
Organism: Homo sapiens
Source: Harmonizome
Sets of proteins targeted by drugs by manual literature curation

N-[2-chloro-5-(trifluoromethyl)phenyl]imidodicarbonimidic diamide: TYMS
2-(hydrazinocarbonyl)-3-phenyl-1H-indole-5-sulfonamide: CA2
(5E)-5-[(2,2-DIFLUORO-1,3-BENZODIOXOL-5-YL)METHYLENE]-1,3-THIAZOLIDINE-2,4-DIONE: PIK3CG
6-[(5-CHLORO-3-METHYL-1-BENZOFURAN-2-YL)SULFONYL]PYRIDAZIN-3(2H)-ONE: AKR1B1
  A pyridazine that has formula C13H9ClN2O4S. (Chemical Entities of Biological Interest Ontology, CHEBI_47144)
(3-Chloro-4-Propoxy-Phenyl)-Acetic Acid: PTGS1
N'-(5-CHLORO-1,3-BENZODIOXOL-4-YL)-N-(3,4,5- TRIMETHOXYPHENYL)PYRIMIDINE-2,4-DIAMINE: EPHB4
{4-[(CARBOXYMETHOXY)CARBONYL]-3,3-DIOXIDO-1-OXONAPHTHO[1,2-D]ISOTHIAZOL-2(1H)-YL}ACETIC ACID: AKR1B1
  A naphthothiazole that has formula C16H11NO9S. (Chemical Entities of Biological Interest Ontology, CHEBI_43485)
N-[4-(2-CHLOROPHENYL)-1,3-DIOXO-1,2,3,6-TETRAHYDROPYRROLO[3,4-C]CARBAZOL-9-YL]FORMAMIDE: WEE1
MPC-7869: IKBKG
(5Z)-13-CHLORO-14,16-DIHYDROXY-3,4,7,8,9,10-HEXAHYDRO-1H-2-BENZOXACYCLOTETRADECINE-1,11(12H)-DIONE: HSP90AB1
Sulfamic Acid 2,3-O-(1-Methylethylidene)-4,5-O-Sulfonyl-Beta-Fructopyranose Ester: CA2
2-PHENYL-4H-BENZO[H]CHROMEN-4-ONE: CYP1A2
  An extended flavonoid resulting from the formal fusion of a benzene ring with the h side of flavone. A synthetic compound, it is an inhibitor of aromatase (EC 1.14.14.14). (Chemical Entities of Biological Interest Ontology, CHEBI_76995)
5-(2-chlorophenyl)-1,3,4-thiadiazole-2-sulfonamide: CA2
1-(PHENYLMETHYL)CYCLOPENTYL[(1S)-1-FORMYLPENTYL]CARBAMATE: CTSK
4-(Aminosulfonyl)-N-[(2,4,6-Trifluorophenyl)Methyl]-Benzamide: CA2
4-(2,2,2-TRIFLUOROETHYL)-L-PHENYLALANINE: YARS1
N-[1-Hydroxycarboxyethyl-Carbonyl]Leucylamino-2-Methyl-Butane: CTSB, CTSH
3ar,5r,6s,7r,7ar-5-Hydroxymethyl-2-Methyl-5,6,7,7a-Tetrahydro-3ah-Pyrano[3,2-D]Thiazole-6,7-Diol: HEXB
(3-EXO)-3-(10,11-DIHYDRO-5H-DIBENZO[A,D][7]ANNULEN-5-YLOXY)-8,8-DIMETHYL-8-AZONIABICYCLO[3.2.1]OCTANE: CHRFAM7A
N'-(3-CHLORO-4-METHOXY-PHENYL)-N-(3,4,5-TRIMETHOXYPHENYL)-1,3,5-TRIAZINE-2,4-DIAMINE: EPHB4
3[N-Morpholino]Propane Sulfonic Acid: GNLY
  A Good's buffer substance, pKa = 7.2 at 20 degreeC. (Chemical Entities of Biological Interest Ontology, CHEBI_44115)
1-(2-DEOXY-5-O-PHOSPHONO-BETA-D-ERYTHRO-PENTOFURANOSYL)-4-METHYL-1H-INDOLE: UNG
Methoxy arachidonyl fluorophosphonate: FAAH
Uridine: LSM6, SLC29A1
(S)-3-(4-(2-Carbazol-9-Yl-Ethoxy)-Phenyl)-2-Ethoxy-Propionic Acid: PPARG
2-[3-(5-MERCAPTO-[1,3,4]THIADIAZOL-2YL)-UREIDO]-N-METHYL-3-PENTAFLUOROPHENYL-PROPIONAMIDE: MMP3
  A thiadiazole that has formula C13H10F5N5O2S2. (Chemical Entities of Biological Interest Ontology, CHEBI_43536)
9-HYDROXY-4-PHENYL-6H-PYRROLO[3,4-C]CARBAZOLE-1,3-DIONE: WEE1
N-[(2R)-2-benzyl-4-(hydroxyamino)-4-oxobutanoyl]-L-alanine: LTA4H
2,3,6A,7,8,9-HEXAHYDRO-11H-[1,4]DIOXINO[2,3-G]PYRROLO[2,1-B][1,3]BENZOXAZIN-11-ONE: GRIA2
3,4-Dihydro-2h-Pyrrolium-5-Carboxylate: DAO
  A zwitterion resulting from the transfer of a proton from the carboxy group to the nitrogen of 1-pyrroline-2-carboxylic acid; major species at pH 7.3. (Chemical Entities of Biological Interest Ontology, CHEBI_39785)
